Organism: Homo sapiens
Source: ChEA3 tissue library, other lower GI
Content: genes co-expressed with the factor in samples of this tissue

Co-expressed genes (300):
SLC9A9 ASXL3 SCN3A PRKG1 GNG2 ZNF518A TTN CASP8AP2 TTBK2 LRRC7 CLVS2 HAPSTR1 OBI1 ACVR2A LRRC8B ZNF267 KHDRBS2 ZFP90 ZNF154 C3orf38 GNRHR CHL1 PIP4P2 SCG3 CERS6
ZNF322 RP11-18B3.2 CNTN4 GPR63 RSU1P3 ZRANB1 NEFL HHIP FAM91A1 SMG1P6 CAVIN2 RP11-815J4.6 ZNF512 RP1-152L7.5 PHB1P12 ZNF608 ZNF550 MCTP2 SCAMP1 CDH9 CSNK1A1 AC092835.2 NAB1 MRPS31P4 PARG
YTHDF3 ZNF883 PARGP1 RP11-1023L17.1 SEC22B BRINP3 CTD-2116N17.1 ARHGAP11B TAS2R12P SMURF2 NBPF1 CSNK1G1 CACNB2 COL19A1 OVOS2P COCH CC2D2B GPR65 ARHGAP42 CACNA1S STAT4 SNRK MRPS31P5 OR2C3 GUSBP1
TTC6 BMS1P1 RP11-206L10.8 FAM184A ZNF831 CTD-2083E4.5 CXXC4 RP11-611O2.3 LRRC37A6P ANKRD18DP ZNF761 NUDT3 PPP1R2 WEE2 GPN1 RP11-641C17.3 POLR1HASP ALG10 GLYATL1P1 AC007875.2 SUGT1 STX6 FAR2 CREB1 SUGT1P1
FAM91A3P SEPTIN14P19 DCP1A IRAG2 EIF2AK3 MLLT11 HMGN2P30 RNF2 ZNF101P2 ROCK1 SMAD1 BMS1P2 PRIM2 ADAP2 MYOT BACH2 RP11-266K4.1 H2BC14 CD38 RPSAP41 MGAT2 PTPRQ RP11-1305N21.3 DONSON NFATC3
P2RY1 KRT18P63 H2BC17 ZNF718 RP11-146B14.1 RRN3P2 RP11-495P10.10 NT5C1B ANKRD18CP LINC03124 CTC-527H23.1 H2BC10 MPEG1 AC016582.2 STK4 RPL23AP17 CDR1 FUT4 RTL1 RP11-848G14.2 ANO5 RP11-553K23.2 SLC30A5 TMEM200C ALG1L2
MTURN ZFY IFNAR2 RAB27B ENPP7P8 CCDC192 FRMD5 CHRNB2 FAM90A2P BEND3P1 KRT18P31 H2BC18 SCN9A H2BC21 TSC22D2 H3C1 SMURF2P1 FGF14 FMO2 DISC1 CALHM6 GAN DEFB109A LRRC37BP1 PLGLB2
RP11-50E11.2 FOXN3 TUBGCP3 RPL23AP81 KCTD16 RBBP4P2 CEP164P1 DIP2C-AS1 VDAC1P8 AC009120.3 ZNF705EP IFT70A DMXL2 UBE2L4 XKR7 CD99P1 TSLP H3C7 RP11-295P9.13 UHRF2P1 RP11-15B24.5 LRRC37A15P SMIM35 SP140 RP11-453E17.3
BP-2189O9.2 RNY4P13 ZNF805 RPL30P2 RP5-1021I20.4 HSD3B1 RPL23AP30 KIAA1549L ZNF839P1 RP5-1173I20.1 CTD-2313N18.7 LDHAL6B NPY2R ACKR5 GXYLT1P4 RP11-248C1.3 GCOM1 KIZ RP11-308D16.2 ZC3H12B EFR3B TPTE2P6 AC098826.5 FOXD3 BMS1
ACTN3 NLRP3P1 RP11-128B16.5 RP4-533D7.3 CSNK1A1P1 RP11-643G16.4 EAF1 TMEM71 TPTE2 RP11-550I24.3 DET1 CTC-459F4.6 NPM1P19 TULP4 C3orf80 UBE2L2 KCNN2 RP11-1396O13.1 CARINH CCDC150P1 ADRB3 SUGT1P3 AC011043.1 GJB4 RP4-777O23.3
DEFB109D DYRK2 CRHBP CTD-2285G11.1 RP11-496H1.1 ULK4P2 MYO1H RP11-497H16.7 RP11-119D9.4 RP11-303G3.6 ENPP7P4 BLID HNRNPA1P17 TMC3 CD96 OOSP1 VXN TBC1D14 IL2RA AC002429.5 SIGLEC6 RP11-23J9.7 PGBD4P3 GS1-124K5.8 DEFB109B
RP11-262H14.11 AC010547.9 ENPP7P2 ZP3RP KCNJ10 SPECC1L-ADORA2A KDM4E RP11-726G1.1 TEX12 HNRNPA1P34 CRYZP2 RP11-369J21.13 RP11-43F13.1 MRPS6P2 AC144568.4 OR5BK1P RP11-55J15.2 CR848007.2 BAALC SNX20 CADM3 H2BC11 METTL21EP RBBP4P1 HMGN2P28

Transcription factor: MEF2C (myocyte enhancer factor 2C)
